GET3 (Homo sapiens): relations recorded in curated interaction databases

GET3 interacts with AGR2 (IntAct/BioGRID) [PMID 32296183]; AHCYL1 (BioGRID) [PMID 35831314]; APLN (BioGRID) [PMID 22505607]; ASPH (IntAct/BioGRID) [PMID 25416956, 32296183]; ASPSCR1 (IntAct/BioGRID) [PMID 28514442, 33961781]; ATXN3 (BioGRID) [PMID 30455355]; BAG6 (BioGRID) [PMID 22863883, 24885147, 24981174, 33961781]; BAP1 (BioGRID) [PMID 35446349]; CACNA1A (IntAct/BioGRID) [PMID 21078624]; CAMLG (IntAct/BioGRID) [PMID 28514442, 32296183, 33961781]; CCND2 (BioGRID) [PMID 27371349]; CFTR (IntAct) [PMID 31324722]; CLTA (BioGRID) [PMID 35271311]; COPS5 (BioGRID) [PMID 31950832]; CREB3L4 (IntAct/BioGRID) [PMID 32296183]; CSPG5 (IntAct) [PMID 32296183]; CUL7 (BioGRID) [PMID 24711643]; DDIT4L (IntAct) [PMID 32296183]; DISC1 (IntAct/BioGRID) [PMID 29961565]; DNAJA1 (BioGRID) [PMID 35831314]; DNAJB2 (BioGRID) [PMID 26186194]; EGLN3 (BioGRID) [PMID 26972000]; EIF6 (BioGRID) [PMID 22863883]; EMSY (IntAct/BioGRID) [PMID 32296183]; ESR2 (BioGRID) [PMID 29509190].
GET3 interacts with FAF1 (BioGRID) [PMID 24885147]; FAM163A (IntAct) [PMID 32296183]; FAM209A (IntAct/BioGRID) [PMID 32296183]; FAS (BioGRID) [PMID 34917906]; FKBP7 (IntAct/BioGRID) [PMID 32296183]; GET1 (IntAct/BioGRID) [PMID 28514442, 33961781]; GET4 (IntAct/BioGRID) [PMID 21516116, 26186194, 32296183, 33961781, 34887561]; GOLM1 (IntAct/BioGRID) [PMID 32296183]; GPX7 (IntAct/BioGRID) [PMID 25416956, 32296183]; GPX8 (IntAct/BioGRID) [PMID 32296183]; GRWD1 (BioGRID) [PMID 29991511]; HILPDA (IntAct/BioGRID) [PMID 25416956]; HSPA1A (BioGRID) [PMID 32687490]; HSPA1B (BioGRID) [PMID 32687490]; HSPA7 (BioGRID) [PMID 32687490]; HSPA8 (BioGRID) [PMID 22863883]; HUWE1 (BioGRID) [PMID 25147182]; IGFBP6 (IntAct/BioGRID) [PMID 32296183]; KCNE4 (IntAct/BioGRID) [PMID 32296183]; KCNE5 (IntAct/BioGRID) [PMID 32296183]; KCNK3 (IntAct) [PMID 36012204]; KIF14 (BioGRID) [PMID 31586073]; LDLRAD4 (IntAct/BioGRID) [PMID 32296183]; MAGEB10 (BioGRID) [PMID 33961781]; MAPK6 (IntAct/BioGRID) [PMID 26972000].
GET3 interacts with MAPT (IntAct) [PMID 35063084]; NPM1 (BioGRID) [PMID 35831314]; NRP1 (BioGRID) [PMID 34709727]; NSFL1C (BioGRID) [PMID 35552390]; NTRK1 (BioGRID) [PMID 25921289]; NUDT9 (IntAct/BioGRID) [PMID 28514442, 33961781]; OTUB1 (IntAct/BioGRID) [PMID 26752685]; PARP1 (BioGRID) [PMID 35013556]; PDIA6 (IntAct/BioGRID) [PMID 32296183]; PEX14 (IntAct/BioGRID) [PMID 32296183]; PFDN1 (IntAct/BioGRID) [PMID 21900206]; PFKP (BioGRID) [PMID 35831314]; PGRMC1 (IntAct/BioGRID) [PMID 32296183]; PGRMC2 (IntAct/BioGRID) [PMID 32296183]; PRB3 (IntAct/BioGRID) [PMID 32296183]; PRC1 (BioGRID) [PMID 31586073]; PRR4 (IntAct/BioGRID) [PMID 32296183]; PSMA2 (BioGRID) [PMID 26344197]; PSMA4 (BioGRID) [PMID 26344197]; PSMB1 (BioGRID) [PMID 26344197]; PSMB2 (BioGRID) [PMID 26344197, 32723828]; PSMB3 (BioGRID) [PMID 26344197]; PSMB5 (BioGRID) [PMID 26344197]; PSMB6 (BioGRID) [PMID 26344197]; PSMD14 (BioGRID) [PMID 28821611].
GET3 interacts with RARA (BioGRID) [PMID 35831314]; RARS1 (BioGRID) [PMID 22863883]; RCN1 (IntAct) [PMID 32296183]; RHEX (IntAct/BioGRID) [PMID 32296183]; RIN3 (BioGRID) [PMID 32552912]; RNF126 (BioGRID) [PMID 26186194, 33961781]; RUVBL2 (BioGRID) [PMID 22863883]; SCFD1 (BioGRID) [PMID 35271311]; SEC61A1 (BioGRID) [PMID 20676083]; SEC61B (BioGRID) [PMID 20676083, 22505607]; SGTA (IntAct/BioGRID) [PMID 25036637]; SLC16A11 (IntAct) [PMID 28666119]; SMIM19 (IntAct/BioGRID) [PMID 32296183]; SPP1 (IntAct/BioGRID) [PMID 32296183]; SSMEM1 (IntAct) [PMID 32296183]; STATH (BioGRID) [PMID 22505607]; STX5 (BioGRID) [PMID 20676083, 35271311]; SYPL2 (IntAct/BioGRID) [PMID 32296183]; TARBP1 (BioGRID) [PMID 26344197]; TEX101 (IntAct/BioGRID) [PMID 30097533]; TK1 (IntAct/BioGRID) [PMID 21900206]; TMEM154 (IntAct/BioGRID) [PMID 32296183]; TMEM51 (IntAct/BioGRID) [PMID 32296183]; TMX1 (IntAct/BioGRID) [PMID 32296183]; TRIM67 (BioGRID) [PMID 36215168].
GET3 interacts with TTR (IntAct/BioGRID) [PMID 21900206]; TUBB (BioGRID) [PMID 22863883]; TUBB4B (BioGRID) [PMID 35831314]; UBC (BioGRID) [PMID 24885147]; UBE2J1 (BioGRID) [PMID 20435896]; UBL4A (IntAct/BioGRID) [PMID 19615732, 23246001, 33961781]; UBXN1 (BioGRID) [PMID 29685906]; VAMP2 (BioGRID) [PMID 20676083]; VAPA (BioGRID) [PMID 35271311]; VAPB (BioGRID) [PMID 24885147, 35271311]; VWC2 (IntAct/BioGRID) [PMID 32296183]; WFDC3 (IntAct/BioGRID) [PMID 32296183]; XRCC4 (BioGRID) [PMID 35831314]; YAF2 (BioGRID) [PMID 27684187]; ZDHHC5 (IntAct) [PMID 31402609]; ZFHX3 (BioGRID) [PMID 33961781]; ZNF579 (IntAct/BioGRID) [PMID 28514442, 33961781].
GET3 is affected by zinc(2+) (IntAct) [PMID 14681455, 17382883, 23041287, 24392163, 32910895].
GET3 is in a complex with CAMLG (IntAct) [PMID 14681455, 17382883, 23041287, 24392163, 32910895]; GET1 (IntAct) [PMID 14681455, 17382883, 23041287, 24392163, 32910895].